Organism: Mus musculus
Source: Gene Ontology annotations
Aspect: cellular component
Evidence codes: IBA biological aspect of ancestor; IEA electronic annotation; ISO sequence orthology

Genes annotated directly (2):
- Dr1 (down-regulator of transcription 1): part of, IEA; IBA; ISO
- Drap1 (DR1 associated protein 1): part of, IBA; IEA; ISO

GO term: negative cofactor 2 complex
A heterodimeric protein complex that can stably associate with TATA-binding protein on promoters, thereby preventing the assembly of transcription factors TFIIA and TFIIB and leading to repression of RNA polymerase II transcription. The two subunits, NC2alpha (Drap1) and NC2beta (Dr1), dimerize through histone fold domains of the H2A/H2B type present in the amino termini.
Identifier: GO:0017054
Parent terms: is a RNA polymerase II transcription repressor complex
